Disease: Language Development Disorders
Species: Homo sapiens
Database: DisGeNET, all sources
UMLS: C0023014
Class: Mental or Behavioral Dysfunction

Score 0.3 or more (11):
- NRXN1 (neurexin 1)
- SETBP1 (SET binding protein 1)
- CNTNAP2 (contactin associated protein 2)
- DPYD (dihydropyrimidine dehydrogenase)
- ERF (ETS2 repressor factor)
- GRIN2A (glutamate ionotropic receptor NMDA type subunit 2A)
- KCNA2 (potassium voltage-gated channel subfamily A member 2)
- PTEN (phosphatase and tensin homolog)
- BCL11A (BCL11 transcription factor A)
- SHANK3 (SH3 and multiple ankyrin repeat domains 3)
- FOXP2 (forkhead box P2)

Score below 0.1, mostly text-mined (7):
DLD, MEF2A, PCDH11X, SEMA6D, AZIN2, GADL1, ERICD
